# amitriptyline

Organism: Homo sapiens
Source: DSigDB
Evidence: approved drug, PubChem bioassay activity

Targets (32):
- ADRA1D (adrenoceptor alpha 1D): IC50 0.105 uM
- ADRA2A (adrenoceptor alpha 2A): IC50 0.351 uM
- ADRA2B (adrenoceptor alpha 2B): IC50 0.00808 uM
- ADRA2C (adrenoceptor alpha 2C): IC50 0.059 uM
- CHRM1 (cholinergic receptor muscarinic 1): IC50 0.011 uM
- CHRM2 (cholinergic receptor muscarinic 2): IC50 0.081 uM
- CHRM3 (cholinergic receptor muscarinic 3): IC50 0.026 uM
- CHRM4 (cholinergic receptor muscarinic 4): IC50 0.0053 uM
- CHRM5 (cholinergic receptor muscarinic 5): IC50 0.00802 uM
- CYP1A2 (cytochrome P450 family 1 subfamily A member 2)
- CYP2C9 (cytochrome P450 family 2 subfamily C member 9)
- CYP2D6 (cytochrome P450 family 2 subfamily D member 6 (gene/pseudogene)): Potency 7.9433 uM
- CYP3A4 (cytochrome P450 family 3 subfamily A member 4)
- DRD1 (dopamine receptor D1): Ki 0.089 uM; IC50 0.355 uM; Potency 1.122 uM
- DRD2 (dopamine receptor D2): Ki 0.196 uM; IC50 1.009 uM
- DRD3 (dopamine receptor D3): IC50 0.182 uM; Ki 0.206 uM
- DRD5 (dopamine receptor D5): Ki 0.17 uM
- HRH1 (histamine receptor H1): Ki 0.00112 uM; IC50 0.00478 uM
- HRH2 (histamine receptor H2): IC50 0.73 uM
- HTR2A (5-hydroxytryptamine receptor 2A): IC50 0.015 uM
- HTR2B (5-hydroxytryptamine receptor 2B): IC50 0.07 uM
- HTR2C (5-hydroxytryptamine receptor 2C): IC50 0.00605 uM
- HTR6 (5-hydroxytryptamine receptor 6): IC50 0.14 uM
- KCNH2 (potassium voltage-gated channel subfamily H member 2): IC50 10.0 uM; IC50 17.5894 uM
- SCN2A (sodium voltage-gated channel alpha subunit 2): IC50 3.1 uM
- SCN5A (sodium voltage-gated channel alpha subunit 5): IC50 1.6 uM
- SCN9A (sodium voltage-gated channel alpha subunit 9): IC50 1.0 uM; IC50 7.0 uM
- SIGMAR1 (sigma receptor chaperone 1): IC50 1.031 uM
- SLC22A1 (solute carrier family 22 member 1): IC50 16.9 uM
- SLC6A2 (solute carrier family 6 member 2): IC50 0.023 uM; IC50 2.04174 uM
- SLC6A3 (solute carrier family 6 member 3): IC50 12.5893 uM
- SLC6A4 (solute carrier family 6 member 4): IC50 0.00166 uM; Ki 0.00955 uM; IC50 0.54954 uM
